Organism: Drosophila melanogaster
Source: FlyBase phenotype annotations (phenotypic class, or the anatomical structure affected)

Genes whose perturbation gives this phenotype (10):
- Btk (Bruton tyrosine kinase): Btk<k00206> PMID:16000381
- fkh (fork head): fkh<6> PMID:28305483
- hkb (huckebein): hkb<gurt> PMID:19463947
- if (inflated): if<k27e> PMID:7750648; if<B4> PMID:7750648
- mew (multiple edematous wings): mew<M6> PMID:7750648; mew<498> PMID:7750648
- mys (myospheroid): mys<11> PMID:7750648; mys<11> (germline clone) PMID:10529432; mys<11> (maternal effect) PMID:15469969
- pnut (peanut): pnut<XP> PMID:10982405
- Raf (Raf oncogene): Raf<11> (maternal effect) PMID:14602078
- Ras85D (Ras oncogene at 85D): Ras85D<ΔC40B> (maternal effect) PMID:14602078
- tor (torso): tor<rv66> (maternal effect) PMID:14602078; tor<11D> (maternal effect, heat sensitive) PMID:2492966

Phenotype: salivary gland common duct primordium
Primordium of the dorsal closure embryo that will give rise to the salivary gland common duct.
Identifier: FBbt:00016005
Synonyms: embryonic salivary gland common duct; P1 SalCD
Parent terms: is a developing embryonic structure; is a primordium; is a ventral ectoderm derivative; part of dorsal closure embryo; part of presumptive embryonic salivary gland
